Disease: spinocerebellar ataxia 35
Species: Drosophila melanogaster
Database: Alliance of Genome Resources disease annotations
Description: An autosomal dominant cerebellar ataxia that is characterized by a slowly progressive ataxia, tremor, dysarthria and hyperreflexia, has material basis in mutation in the TGM6 gene.
Identifier: DOID:0050982
Synonyms: SCA35; spinocerebellar ataxia type 35; TGM6-RELATED CONDITION
Parent terms: is a autosomal dominant cerebellar ataxia
Evidence codes: IEA electronic annotation

Associated genes (1):
- Tg (Transglutaminase): implicated via orthology, IEA based on TGM6 (Hsa)
